Organism: Rattus norvegicus
Source: Gene Ontology annotations
Aspect: biological process
Evidence codes: IBA biological aspect of ancestor; IDA direct assay; IEA electronic annotation; IMP mutant phenotype; ISO sequence orthology; ISS sequence or structural similarity

Genes annotated directly (18):
- Lmna (lamin A/C): involved in, IMP PMID:22119912
- Mir210 (microRNA 210): acts upstream of or within, ISO | involved in, ISO
- Mir20a (microRNA 20a): acts upstream of, ISO
- Smad5 (SMAD family member 5): acts upstream of or within, ISO | involved in, IEA; ISO
- Igf1 (insulin-like growth factor 1): involved in, IDA PMID:16897348; ISO
- Bmp6 (bone morphogenetic protein 6): involved in, IMP PMID:9202223; IEA; ISO
- Mir27a (microRNA 27a): acts upstream of, IDA (occurs in mesenchymal stem cell of the bone marrow) PMID:27910957
- Ptger2 (prostaglandin E receptor 2): involved in, IDA PMID:19233324
- Runx2 (RUNX family transcription factor 2): acts upstream of or within, ISO | involved in, ISS; ISO
- Mir20b (microRNA 20b): acts upstream of, ISO
- Bmp4 (bone morphogenetic protein 4): acts upstream of or within, ISO | involved in, IDA PMID:16245174; IMP PMID:17112416; ISS; ISO
- Gdf10 (growth differentiation factor 10): involved in, IDA PMID:12559390; IBA
- Pdlim7 (PDZ and LIM domain 7): involved in, IDA PMID:9832452
- Nppc (natriuretic peptide C): involved in, IDA PMID:17562543
- Bmp2 (bone morphogenetic protein 2): acts upstream of or within, ISO | involved in, ISO
- Dlx5 (distal-less homeobox 5): involved in, IMP PMID:12815054
- Ptger4 (prostaglandin E receptor 4): involved in, IMP PMID:14751573; IDA PMID:19233324
- Lrrc32 (leucine rich repeat containing 32): involved in, IMP PMID:31198639

Genes annotated directly: acts upstream of or within, ISO (23):
Cd276 Cebpb Cebpd Clic1 Cthrc1 Ctnnb1 Fam20c Fgf2 Gdpd2 Gli3 Gnas Hey1 Jag1 Jund Men1 Mnda Msx2 Scube2 Sfrp2 Smad1 Vegfa Wnt10b Wnt7b

Genes annotated directly: involved in, IEA; ISO (12):
Bmp7, Bmpr1a, Cnr2, Ctnnbip1, Ddr2, Dnai3, Fbn2, Fermt2, Lrp5, Scube3, Tp63, Wwtr1

Genes annotated directly: involved in, ISO (25):
- Acvr1 (activin A receptor type 1)
- Acvr2a (activin A receptor type 2A)
- Acvr2b (activin A receptor type 2B)
- Atraid (all-trans retinoic acid-induced differentiation factor)
- Bmpr1b (bone morphogenetic protein receptor type 1B)
- Bmpr2 (bone morphogenetic protein receptor type 2)
- Ccn1 (cellular communication network factor 1)
- Ccn4 (cellular communication network factor 4)
- Fbxo5 (F-box protein 5)
- Fzd1 (frizzled class receptor 1)
- Ifitm1 (interferon induced transmembrane protein 1)
- Il6st (interleukin 6 cytokine family signal transducer)
- Ilk (integrin-linked kinase)
- Lrp3 (LDL receptor related protein 3)
- Ltf (lactotransferrin)
- Mir200c (microRNA 200c)
- Mir21 (microRNA 21)
- Npnt (nephronectin)
- Oxtr (oxytocin receptor)
- Prmt3 (protein arginine methyltransferase 3)
- Tent5a (terminal nucleotidyltransferase 5A)
- Tmem119 (transmembrane protein 119)
- Wnt3 (Wnt family member 3)
- Wnt4 (Wnt family member 4)
- Yap1 (Yes1 associated transcriptional regulator)

Genes annotated directly: involved in, ISS; IEA; ISO (4):
Ffar4, Prkd1, Sox11, Taok3

Genes annotated directly: involved in, ISS; ISO (5):
- Ppp3ca (protein phosphatase 3 catalytic subunit alpha)
- Mef2c (myocyte enhancer factor 2C)
- Nell1 (neural EGFL like 1)
- Suco (SUN domain containing ossification factor)
- Zhx3 (zinc fingers and homeoboxes 3)

GO term: positive regulation of osteoblast differentiation
Any process that activates or increases the frequency, rate or extent of osteoblast differentiation.
Identifier: GO:0045669
Synonyms: up regulation of osteoblast differentiation; up-regulation of osteoblast differentiation; upregulation of osteoblast differentiation
Parent terms: is a positive regulation of cell differentiation; is a regulation of osteoblast differentiation
Regulates: positively regulates osteoblast differentiation
